Organism: Homo sapiens
Source: Enrichr library Rummagene transcription factors
Set type: gene sets mined from supplementary tables of open-access papers
Resource: https://rummagene.com/

Genes (41):
- AKAP7 (A-kinase anchoring protein 7)
- ANO3 (anoctamin 3)
- B3GALT5 (beta-1,3-galactosyltransferase 5)
- CADPS2 (calcium dependent secretion activator 2)
- CDC42EP3 (CDC42 effector protein 3)
- CDH12 (cadherin 12)
- CDH13 (cadherin 13)
- CORO7 (coronin 7)
- CRTAC1 (cartilage acidic protein 1)
- CXCL12 (C-X-C motif chemokine ligand 12)
- DEPTOR (DEP domain containing MTOR interacting protein)
- DOCK9 (dedicator of cytokinesis 9)
- FAM124A (family with sequence similarity 124 member A)
- FAT1 (FAT atypical cadherin 1)
- GABRA5 (gamma-aminobutyric acid type A receptor subunit alpha5)
- GPC3 (glypican 3)
- GRM3 (glutamate metabotropic receptor 3)
- KIF26B (kinesin family member 26B)
- KLF3 (KLF transcription factor 3)
- KLHL14 (kelch like family member 14)
- KLHL5 (kelch like family member 5)
- LRIG1 (leucine rich repeats and immunoglobulin like domains 1)
- MAP2K6 (mitogen-activated protein kinase kinase 6)
- MPPED2 (metallophosphoesterase domain containing 2)
- MTUS2 (microtubule associated scaffold protein 2)
- NEGR1 (neuronal growth regulator 1)
- NR4A3 (nuclear receptor subfamily 4 group A member 3)
- NTM (neurotrimin)
- PCCA (propionyl-CoA carboxylase subunit alpha)
- PIP5K1B (phosphatidylinositol-4-phosphate 5-kinase type 1 beta)
- PLPP3 (phospholipid phosphatase 3)
- PTPRD (protein tyrosine phosphatase receptor type D)
- RAP1GAP2 (RAP1 GTPase activating protein 2)
- RCN1 (reticulocalbin 1)
- SFXN5 (sideroflexin 5)
- SLC2A13 (solute carrier family 2 member 13)
- SMYD2 (SET and MYND domain containing 2)
- SNTG2 (syntrophin gamma 2)
- SYNPR (synaptoporin)
- TUT1 (terminal uridylyl transferase 1, U6 snRNA-specific)
- WASF1 (WASP family member 1)

Gene list: PMC6938365-pone.0226733.s018.txt--POU5F1 POU5F1
Study: PMC6938365
